Organism: Homo sapiens
Source: Harmonizome dataset PANTHER Pathways
Set type: pathway
Association: protein-pathway associations from curated pathways
Measurement: association by literature curation

Genes (61):
- AKT1 (AKT serine/threonine kinase 1)
- AKT2 (AKT serine/threonine kinase 2)
- AKT3 (AKT serine/threonine kinase 3)
- ARAF (A-Raf proto-oncogene, serine/threonine kinase)
- BRAF (B-Raf proto-oncogene, serine/threonine kinase)
- CD247 (CD247 molecule)
- CD28 (CD28 molecule)
- CD3D (CD3 delta subunit of T-cell receptor complex)
- CD3E (CD3 epsilon subunit of T-cell receptor complex)
- CD3G (CD3 gamma subunit of T-cell receptor complex)
- CD80 (CD80 molecule)
- CD86 (CD86 molecule)
- CDC42 (cell division cycle 42)
- CHUK (component of inhibitor of nuclear factor kappa B kinase complex)
- CSK (C-terminal Src kinase)
- FOS (Fos proto-oncogene, AP-1 transcription factor subunit)
- GRAP2 (GRB2 related adaptor protein 2)
- HRAS (HRas proto-oncogene, GTPase)
- IKBKB (inhibitor of nuclear factor kappa B kinase subunit beta)
- ITPR1 (inositol 1,4,5-trisphosphate receptor type 1)
- JUN (Jun proto-oncogene, AP-1 transcription factor subunit)
- LAT (linker for activation of T cells)
- LCK (LCK proto-oncogene, Src family tyrosine kinase)
- LCP2 (lymphocyte cytosolic protein 2)
- MAP2K1 (mitogen-activated protein kinase kinase 1)
- MAP2K2 (mitogen-activated protein kinase kinase 2)
- MAP3K1 (mitogen-activated protein kinase kinase kinase 1)
- MAPK1 (mitogen-activated protein kinase 1)
- MAPK3 (mitogen-activated protein kinase 3)
- MAPK8 (mitogen-activated protein kinase 8)
- MAPK9 (mitogen-activated protein kinase 9)
- NCK1 (NCK adaptor protein 1)
- NCK2 (NCK adaptor protein 2)
- NFKBIA (NFKB inhibitor alpha)
- NRAS (NRAS proto-oncogene, GTPase)
- PAK1 (p21 (RAC1) activated kinase 1)
- PAK2 (p21 (RAC1) activated kinase 2)
- PAK3 (p21 (RAC1) activated kinase 3)
- PIK3C3 (phosphatidylinositol 3-kinase catalytic subunit type 3)
- PIK3CA (phosphatidylinositol-4,5-bisphosphate 3-kinase catalytic subunit alpha)
- PIK3CB (phosphatidylinositol-4,5-bisphosphate 3-kinase catalytic subunit beta)
- PIK3CD (phosphatidylinositol-4,5-bisphosphate 3-kinase catalytic subunit delta)
- PIK3CG (phosphatidylinositol-4,5-bisphosphate 3-kinase catalytic subunit gamma)
- PIK3R1 (phosphoinositide-3-kinase regulatory subunit 1)
- PIK3R2 (phosphoinositide-3-kinase regulatory subunit 2)
- PIK3R3 (phosphoinositide-3-kinase regulatory subunit 3)
- PLCG1 (phospholipase C gamma 1)
- PPP3CA (protein phosphatase 3 catalytic subunit alpha)
- PPP3CB (protein phosphatase 3 catalytic subunit beta)
- PPP3CC (protein phosphatase 3 catalytic subunit gamma)
- PRKCQ (protein kinase C theta)
- PTPRC (protein tyrosine phosphatase receptor type C)
- RAC1 (Rac family small GTPase 1)
- RAF1 (Raf-1 proto-oncogene, serine/threonine kinase)
- SOS1 (SOS Ras/Rac guanine nucleotide exchange factor 1)
- SOS2 (SOS Ras/Rho guanine nucleotide exchange factor 2)
- VAV1 (vav guanine nucleotide exchange factor 1)
- VAV2 (vav guanine nucleotide exchange factor 2)
- VAV3 (vav guanine nucleotide exchange factor 3)
- WAS (WASP actin nucleation promoting factor)
- ZAP70 (zeta chain of T cell receptor associated protein kinase 70)

Gene list: T cell activation
The change in morphology and behavior of a mature or immature T cell resulting from exposure to a mitogen, cytokine, chemokine, cellular ligand, or an antigen for which it is specific. (Gene Ontology, GO_0042110)
Link: http://www.pantherdb.org/pathway/pathDetail.do?clsAccession=P00053
